Axial Myopathy, Late-Onset
Rattus norvegicus, Rat Genome Database disease ontology annotations

A non-specific myopathic disease, restricted to para-spinal musculature.

Identifier: DOID:9004757
Parent terms: is a muscular disease
Child terms with annotated genes: dropped head syndrome (1); Camptocormia (3)
Evidence codes: ISO sequence orthology

Genes annotated directly (1):
- Ryr1 (ryanodine receptor 1): ISO from ClinVar PMID:23329375

Further genes annotated to more specific terms (4):
- Gdf3 (growth differentiation factor 3)
- Rrm2b (ribonucleotide reductase regulatory TP53 inducible subunit M2B)
- Myh7 (myosin heavy chain 7)
- Polg (DNA polymerase gamma, catalytic subunit)
